Organism: Homo sapiens
Source: miEAA, NPInter mature

microRNAs (51):
- hsa-miR-150-3p
- hsa-miR-1271-5p
- hsa-miR-4316
- hsa-miR-30e-3p
- hsa-miR-19a-3p
- hsa-miR-16-2-3p
- hsa-miR-19b-2-5p
- hsa-miR-106b-3p
- hsa-miR-654-3p
- hsa-miR-298
- hsa-miR-4326
- hsa-miR-1266-5p
- hsa-miR-195-3p
- hsa-miR-513b-5p
- hsa-miR-452-3p
- hsa-miR-5688
- hsa-miR-3166
- hsa-miR-338-3p
- hsa-miR-24-2-5p
- hsa-miR-302a-3p
- hsa-miR-30a-3p
- hsa-miR-19b-1-5p
- hsa-miR-30d-3p
- hsa-miR-495-3p
- hsa-miR-9-3p
- hsa-miR-532-3p
- hsa-miR-105-3p
- hsa-miR-3182
- hsa-miR-629-3p
- hsa-miR-1238-3p
- hsa-miR-382-3p
- hsa-miR-30b-3p
- hsa-miR-485-3p
- hsa-miR-129-2-3p
- hsa-miR-3157-5p
- hsa-miR-96-3p
- hsa-miR-182-3p
- hsa-miR-1324
- hsa-miR-130b-3p
- hsa-miR-664a-3p
- hsa-miR-513a-3p
- hsa-miR-651-5p
- hsa-miR-494-3p
- hsa-miR-3126-3p
- hsa-miR-363-3p
- hsa-miR-149-3p
- hsa-miR-877-3p
- hsa-miR-590-3p
- hsa-miR-4307
- hsa-miR-30c-1-3p
- hsa-miR-4277

microRNA set: AMOTL2
